Disease: asthma, nasal polyps, and aspirin intolerance
Species: Homo sapiens
Database: GenCC gene-disease validity submissions
Identifier: MONDO:0008834

Genes (2):
- PTGER2 (prostaglandin E receptor 2): limited (autosomal dominant, Ambry Genetics)
- TBX21 (T-box transcription factor 21): limited (autosomal recessive, PanelApp Australia) PMID:9393345 PMID:15496426
